Organism: Homo sapiens
Source: miEAA, Published cell specific mature

microRNAs (6):
hsa-miR-3664-3p, hsa-miR-4662a-5p, hsa-miR-215-5p, hsa-miR-552-3p, hsa-miR-192-5p, hsa-miR-194-5p

microRNA set: Endodermal cell
